Gene set: HMGA2
Organism: Homo sapiens
Source: Harmonizome dataset MSigDB Cancer Gene Co-expression Modules
Set type: co-expressed gene
Association: gene-gene associations by co-expression of genes across collections of microarray samples
Measurement: gene expression by microarray or RNA-seq
high mobility group AT-hook 2. This gene encodes a protein that belongs to the non-histone chromosomal high mobility group (HMG) protein family. HMG proteins function as architectural factors and are essential components of the enhancesome. This protein contains structural DNA-binding domains and may act as a transcriptional regulating factor. Identification of the deletion, amplification, and rearrangement of this gene that are associated with myxoid liposarcoma suggests a role in adipogenesis and mesenchymal differentiation. A gene knock out study of the mouse counterpart demonstrated that this gene is involved in diet-induced obesity. Alternate transcriptional splice variants, encoding different isoforms, have been characterized. [provided by RefSeq, Jul 2008] (NCBI Entrez Gene Database, 8091)
Link: http://www.broadinstitute.org/gsea/msigdb/cards/GCM_HMGA2

Genes (122):
- FUT2 (fucosyltransferase 2 (H blood group))
- CYP2F1 (cytochrome P450 family 2 subfamily F member 1)
- KCNA6 (potassium voltage-gated channel subfamily A member 6)
- DRD1 (dopamine receptor D1)
- GH2 (growth hormone 2)
- GSTZ1 (glutathione S-transferase zeta 1)
- BDH1 (3-hydroxybutyrate dehydrogenase 1)
- ZNF8 (zinc finger protein 8)
- AQP7 (aquaporin 7)
- NGFR (nerve growth factor receptor)
- CD8B (CD8 subunit beta)
- FCGR2A (Fc gamma receptor IIa)
- NEFL (neurofilament light chain)
- IGKV7-3 (immunoglobulin kappa variable 7-3 (pseudogene))
- CHRNE (cholinergic receptor nicotinic epsilon subunit)
- PDE6B (phosphodiesterase 6B)
- CTLA4 (cytotoxic T-lymphocyte associated protein 4)
- AGER (advanced glycosylation end-product specific receptor)
- CDH5 (cadherin 5)
- SLC14A2 (solute carrier family 14 member 2)
- CCL2 (C-C motif chemokine ligand 2)
- CENPI (centromere protein I)
- TRIM15 (tripartite motif containing 15)
- KRT32 (keratin 32)
- COL14A1 (collagen type XIV alpha 1 chain)
- BCAT2 (branched chain amino acid transaminase 2)
- GABRQ (gamma-aminobutyric acid type A receptor subunit theta)
- COX10 (cytochrome c oxidase assembly factor heme A:farnesyltransferase COX10)
- MMP19 (matrix metallopeptidase 19)
- ERCC4 (ERCC excision repair 4, endonuclease catalytic subunit)
- IRF5 (interferon regulatory factor 5)
- ADCYAP1 (adenylate cyclase activating polypeptide 1)
- LEP (leptin)
- SMARCD1 (SWI/SNF related BAF chromatin remodeling complex subunit D1)
- PLK1 (polo like kinase 1)
- SUPT4H1 (SPT4 homolog, DSIF elongation factor subunit)
- GCK (glucokinase)
- MADD (MAP kinase activating death domain)
- TMEM106A (transmembrane protein 106A)
- SERPINB4 (serpin family B member 4)
- FCGR2B (Fc gamma receptor IIb)
- CDSN (corneodesmosin)
- AVPR1B (arginine vasopressin receptor 1B)
- MYBPC2 (myosin binding protein C2)
- NR2C1 (nuclear receptor subfamily 2 group C member 1)
- TAF1 (TATA-box binding protein associated factor 1)
- GJA5 (gap junction protein alpha 5)
- POLR1HASP (POLR1H antisense, pseudogene)
- SLC18A1 (solute carrier family 18 member A1)
- NR4A3 (nuclear receptor subfamily 4 group A member 3)
- WAS (WASP actin nucleation promoting factor)
- GCM1 (GCM transcription factor 1)
- ODF1 (outer dense fiber of sperm tails 1)
- MPP2 (MAGUK p55 scaffold protein 2)
- IFNA21 (interferon alpha 21)
- GRIN2C (glutamate ionotropic receptor NMDA type subunit 2C)
- CSN2 (casein beta)
- PTPN5 (protein tyrosine phosphatase non-receptor type 5)
- VAV1 (vav guanine nucleotide exchange factor 1)
- SSTR3 (somatostatin receptor 3)
- GRM4 (glutamate metabotropic receptor 4)
- PSG7 (pregnancy specific beta-1-glycoprotein 7)
- PRKCG (protein kinase C gamma)
- LYST (lysosomal trafficking regulator)
- CCR9 (C-C motif chemokine receptor 9)
- CLCN1 (chloride voltage-gated channel 1)
- TUB (TUB bipartite transcription factor)
- CSPG4 (chondroitin sulfate proteoglycan 4)
- KRT31 (keratin 31)
- BNIP1 (BCL2 interacting protein 1)
- PTPRU (protein tyrosine phosphatase receptor type U)
- ASMT (acetylserotonin O-methyltransferase)
- KRT35 (keratin 35)
- VPS72 (vacuolar protein sorting 72 homolog)
- CHIC1 (cysteine rich hydrophobic domain 1)
- GHRHR (growth hormone releasing hormone receptor)
- HTR1E (5-hydroxytryptamine receptor 1E)
- SLC2A4 (solute carrier family 2 member 4)
- ZNF132 (zinc finger protein 132)
- KRT83 (keratin 83)
- APOC3 (apolipoprotein C3)
- FANCC (FA complementation group C)
- HTR2C (5-hydroxytryptamine receptor 2C)
- STAT4 (signal transducer and activator of transcription 4)
- GPR3 (G protein-coupled receptor 3)
- DTX2P1-UPK3BP1-PMS2P11 (DTX2P1-UPK3BP1-PMS2P11 readthrough, transcribed pseudogene)
- MYCL (MYCL proto-oncogene, bHLH transcription factor)
- TMEM94 (transmembrane protein 94)
- MICB (MHC class I polypeptide-related sequence B)
- ITSN1 (intersectin 1)
- EBI3 (Epstein-Barr virus induced 3)
- NDUFA1 (NADH:ubiquinone oxidoreductase subunit A1)
- L1CAM (L1 cell adhesion molecule)
- HMGA2 (high mobility group AT-hook 2)
- IKBKE (inhibitor of nuclear factor kappa B kinase subunit epsilon)
- POP1 (POP1 ribonuclease P/MRP subunit)
- PRKAG1 (protein kinase AMP-activated non-catalytic subunit gamma 1)
- SLC17A2 (solute carrier family 17 member 2)
- ELK4 (ETS transcription factor ELK4)
- RING1 (ring finger protein 1)
- NRF1 (nuclear respiratory factor 1)
- PNMT (phenylethanolamine N-methyltransferase)
- RENBP (renin binding protein)
- CSN3 (casein kappa)
- DPF2 (double PHD fingers 2)
- UROD (uroporphyrinogen decarboxylase)
- ABCC1 (ATP binding cassette subfamily C member 1 (ABCC1 blood group))
- SIRPB1 (signal regulatory protein beta 1)
- FHL3 (four and a half LIM domains 3)
- SLC30A3 (solute carrier family 30 member 3)
- SCNN1G (sodium channel epithelial 1 subunit gamma)
- FABP3 (fatty acid binding protein 3)
- FEV (FEV transcription factor, ETS family member)
- DGCR6 (DiGeorge syndrome critical region gene 6)
- ADORA2A (adenosine A2a receptor)
- MVK (mevalonate kinase)
- TRIP13 (thyroid hormone receptor interactor 13)
- RABGGTA (Rab geranylgeranyltransferase subunit alpha)
- AANAT (aralkylamine N-acetyltransferase)
- CHRM5 (cholinergic receptor muscarinic 5)
- DRG2 (developmentally regulated GTP binding protein 2)
- MYH7 (myosin heavy chain 7)
